Set: ASTN2
Species: Homo sapiens
Database: Harmonizome dataset Pathway Commons Protein-Protein Interactions
Description: astrotactin 2. This gene encodes a protein that is expressed in the brain and may function in neuronal migration, based on functional studies of the related astrotactin 1 gene in human and mouse. A deletion at this locus has been associated with schizophrenia. Multiple transcript variants encoding different proteins have been found for this locus. [provided by RefSeq, May 2010] (NCBI Entrez Gene Database, 23245)
Link: http://www.ncbi.nlm.nih.gov/gene/23245
Set type: interacting protein
Association: protein-protein associations from low-throughput or high-throughput protein-protein interaction data
Measurement: association by data aggregation

Genes (1):
NRF1
